Organism: Xenopus tropicalis
Source: Gene Ontology annotations
Aspect: biological process
Evidence codes: IBA biological aspect of ancestor; IEA electronic annotation

Genes annotated directly (1):
- eif2d (eukaryotic translation initiation factor 2D): acts upstream of or within, IEA | involved in, IBA

Genes annotated directly: involved in, IBA (4):
- eif2s3 (eukaryotic translation initiation factor 2 subunit gamma)
- eif2s2 (eukaryotic translation initiation factor 2 subunit beta)
- mcts1 (malignant T-cell amplified sequence 1)
- denr (density-regulated protein)

GO term: formation of translation preinitiation complex
The joining of the small ribosomal subunit, ternary complex, and mRNA.
Identifier: GO:0001731
Synonyms: formation of translation pre-initiation complex; translation preinitiation complex assembly
Parent terms: is a protein-RNA complex assembly; part of cytoplasmic translational initiation
